Organism: Homo sapiens
Source: Human Phenotype Ontology gene annotations

Genes with this phenotype in their diseases (9):
- B4GAT1 (beta-1,4-glucuronyltransferase 1): muscular dystrophy-dystroglycanopathy (congenital with brain and eye anomalies), type A13 (OMIM:615287, 1/4)
- EXOC3L2 (exocyst complex component 3 like 2): brain malformation renal syndrome (OMIM:620943, 1/2)
- LAMB1 (laminin subunit beta 1): cobblestone lissencephaly without muscular or ocular involvement (OMIM:615191, 4/4)
- MACF1 (microtubule actin crosslinking factor 1): lissencephaly 9 with complex brainstem malformation (OMIM:618325, 7/9)
- PRDM13 (PR/SET domain 13): pontocerebellar hypoplasia, IIA 17 (OMIM:619909, 6/8)
- PTRH2 (peptidyl-tRNA hydrolase 2): Infantile multisystem neurologic-endocrine-pancreatic disease (ORPHA:456312, frequent)
- SON (SON DNA and RNA binding protein): ZTTK syndrome (ORPHA:500150, occasional)
- TSEN34 (tRNA splicing endonuclease subunit 34): pontocerebellar hypoplasia type 2C (OMIM:612390)
- ZNF335 (zinc finger protein 335): microcephalic primordial dwarfism due to ZNF335 deficiency (OMIM:615095)

Phenotype: Cerebellar hemisphere hypoplasia
Identifier: HP:0100307
Parent terms: is a Cerebellar hypoplasia
